# taurine biosynthetic process

Organism: Gallus gallus
Source: Gene Ontology annotations
Aspect: biological process
Evidence codes: IBA biological aspect of ancestor; IEA electronic annotation

The chemical reactions and pathways resulting in the formation of taurine (2-aminoethanesulfonic acid), a sulphur-containing amino acid derivative important in the metabolism of fats.

Genes annotated directly (3):
- CSAD (cysteine acid decarboxylase): involved in, IBA
- CDO1 (cysteine dioxygenase type 1): involved in, IEA
- ADO (2-aminoethanethiol dioxygenase): involved in, IEA

Identifier: GO:0042412
Synonyms: taurine anabolism; taurine biosynthesis; taurine formation; taurine synthesis
Parent terms: is a taurine metabolic process; is a alkanesulfonate biosynthetic process
